regulation of nitrogen utilization
Homo sapiens, miEAA, miRPathDB GO Biological process mature

microRNAs (4):
hsa-miR-181a-5p hsa-miR-365a-3p hsa-miR-148a-3p hsa-miR-34a-5p
